pyramidal cells of caudal CA4
Homo sapiens, Harmonizome dataset Allen Brain Atlas Prenatal Human Brain Tissue Gene Expression Profiles

Set type: tissue
Association: gene-tissue associations by differential expression of gene across tissues
Measurement: gene expression by microarray

High expression (463):
RAB7B, VSX1, CENPW, IRF2BP2, KDM4C, THEMIS, HS2ST1, XCL2, SUSD6, SPATA16, IL13RA2, NMNAT3, XCL1, RERG, SRPX, EPHB3, SMR3A, AMTN, SUSD1, OSCAR, CRYAB, LYN, TCF15, FREM2, IFT57,
TRPC6, KCNJ11, PTPRG, ANXA13, DMRT3, PCSK6, SYNJ2, IFNG, RSPO3, CLSTN2, ZFPM2, ZBTB20, STAB2, TSHR, MYH15, FGF5, RSPO2, DUSP29, RAI2, LOC155060, PRLH, PAGE4, GBE1, WNT8B, PCDH20,
SCG3, OR2AG1, MAEL, GSAP, OPHN1, BAMBI, TNC, OR6Y1, TRIM22, PKP2, EFHD1, HSD11B1, NEURL3, DEFB119, CYP39A1, POPDC3, ARL6IP1, MYH6, C8orf76, LGR6, KIT, PPDPFL, MCU, MARVELD3, ADAMTS1,
SEMA4D, CD9, USH1C, GALNT10, SLC35F1, NELL1, C1QTNF2, ARMCX1, CUBN, DPF3, ZNRF3, KCNIP3, SULF2, MSTN, IRS1, COL2A1, EMX2OS, ETV4, ALOX15, B3GAT2, PAGE1, GMDS, USP32P2, DMRTA1, KLHDC8A,
ZBED2, FOLH1, PTPRU, PPP1R3G, ARHGEF3, IL4, POMT2, SORT1, GLDC, GPATCH2, HAS2, SERINC5, ZNF134, CTNNB1, RBSN, CCNJL, ZNF148, SEC22A, NETO1, FYB2, FOLH1B, SIM1, FLRT3, VPS13C, MERTK,
PIK3C2G, ZDHHC23, C11orf52, OR4F21, PGCKA1, LAP3, PDGFC, CHST7, TRIB1, ZNF174, EIF4E3, MARCHF5, XPOT, HDDC3, EMX2, NRP2, THSD1, NANOGP1, PDPR, ALDH9A1, HSPB2, CPNE2, LEF1, KLF4, EVA1A,
LOXL1, SH3GLB1, COL19A1, CYB5A, ADAMTS14, JOSD2, TRPM8, LIPC, HEXB, ADAMTS4, SLC39A9, IPMK, HTR2C, CTXN1, LINC02877, WIF1, ORC3, TRIM27, CLEC18B, ACO1, DLGAP1-AS2, FLJ37201, SLC13A5, C6orf120, FGFR1,
COL21A1, QPCT, NEUROD1, AHR, SENP5, CTNNA3, GANC, TLL1, PP12613, TIPE3, SLFN11, MALT1, CYTL1, ALPK2, VWC2, ODC1, ECM2, CLYBL, TRPC3, LIPI, PTAR1, SBSPON, CT47A3, SP5, GLRX,
ADAMTS18, CLN5, HEY2, KRTAP19-6, TLL2, NEBL, TAB2, CSE1L, PSMD14, GALNT16, ALDH3A2, CT62, TRPS1, ARHGEF25, DNAJB3P, GUSB, MYO1A, DNAJB11, PTPN12, COPG2, NR3C2, MTMR1, CBR3, MT1B, USP30,
SLC27A1, ZNF2, CCT6B, CDH9, SEMA5B, GPR63, PSMB9, ILDR2, MOV10L1, NOX1, DRC10, GPR35, ASPRV1, SLURP1, CYP11A1, FGF9, KRTAP8-1, PDE1A, SGCD, WNT5A, C1R, RAB11FIP2, NCALD, LRIG1, CANX,
CHST4, AMMECR1L, FBXL5, CLEC18A, SLIT3, GUCY2C, RASD1, ZSCAN30, HLA-DPB1, CFAP95, C12orf60, CAPS2, SERPINA3, ADAMTS3, KALRN, CEP162, LMTK2, CA8, GMPR, AIRE, HECW2, RASEF, RPA2, ZNF655, MT1G,
UBXN8, NDP, SLC38A4, FAM216B, CDC42EP4, STIM2, KLHL40, CNN2, KLK7, ITLN2, P2RY8, COL5A1, PPARG, FGF2, CNOT2, AMPH, SLC1A2, AOPEP, LGALS1, DGCR2, FUT6, BLK, MSX2P1, MRS2, INTU,
NFIA, OR6B3, ZCWPW1, NUDT19, C11orf65, LATS2, PPP1R14C, GOLGA6L2, SUSD2, HRH3, BTN3A2, LINC01554, SFXN5, RNF2, EIF5A2, PDLIM1, TLCD1, ARFGEF2, MSX2, GK5, OR10G9, SLC25A47, OCRL, CPE, LINC00470,
ARF4, PCSK5, RNF8, CXCR2, RABGEF1, SILC1, NUCKS1, SUPT16H, AP3B1, SLC8B1, PRUNE2, ZSCAN31, TMED10, PDE3B, CRIP3, CPD, NWD1, ABHD1, ETFB, DNMT3L, ATF7, RORC, SIRPA, RAP1B, SEZ6L,
ST8SIA3, SLC26A10P, PTGER2, CECR2, ZKSCAN2, SHC4, TDRD9, CHRD, ITGBL1, OR2AK2, KLHL2, ANK3, ZNF18, ZSWIM9, BPIFB2, CCDC34, H1-8, SLC1A3, EPHA4, ABCA9, CTLA4, PHEX, CCDC169, VRK1, ZFAND6,
ARHGEF26, ZNF432, ZNF257, SEMA5A, ASNS, EGFEM1P, MSH4, CARTPT, LOC646890, ASAH2, KRT33B, PNP, HNMT, FOXN3-AS2, CAPN14, SERPINB4, TRIM25, LOC729839, UBA7, CYP2U1, COL17A1, IFNA16, NOTCH3, FBXO32, LEMD1,
OR2H2, CD96, MOCOS, FEM1B, EEF1AKMT1, C22orf31, FREM1, NBPF1, ZPBP2, LRRK2, PGGHG, IFI6, FILIP1L, COPA, NUPR1, AHSG, NRIP3, IHO1, RASA3, ACSS1, UBR4, SERPINB3, SRBD1, CDH15, GINS1,
RIMKLB, ADIRF, CLDN10, CHRDL2, ZC2HC1B, MAGI3, ZNF541, SDSL, ALDH1A3, OAF, DENND10, LIMCH1, APOL6, CFAP70, PITX1, TREM1, METTL8, CMYA5, ADGRV1, FAM53C, LINC01599, MYCL, TK2, RHBDD1, DNAH9,
ODAD1, ZNF436, LRRC3, RHCG, DARS1, TARBP1, NEUROG1, FCSK, WLS, ADAM32, IL6R, TPD52, ATG14

Low expression (369):
OSBPL10, EPHB6, PRR16, CLVS2, CABLES1, POU3F2, ARHGAP6, GALT, ADGRL2, ABCG1, FHL3, TMEM163, CEP104, TRPM6, WNT7A, TUSC1, LIMK2, MEIS2, BCAT1, NANP, PTGES, DNAJC21, CDH1, LGALS7, MN1,
DNHD1, FOXS1, SLC7A5, MZT2B, PTCHD1, PIK3CD, MTCL1, EPPK1, RBM24, WWP2, CD28, BTN2A1, SIPA1L2, TENM3, MACROD1, FTCDNL1, PPM1G, FNBP1, MTHFR, COX18, MMAB, LOC391322, ALKBH8, LOC646976, ERP29,
UNC93B5, TTC39C, GUCA1A, CCDC68, EPS8, TOX3, RPUSD3, PROSER2, ZNF683, TIMM17B, MMRN2, RAD23A, DLK1, TDRP, TMEM108, CDK16, NECTIN4, DFFA, MAFIP, TOX, CCN2, SUMO3, LOC642661, IQSEC1, CD3G,
PALM, ANKRD20A3P, FLJ30901, ANXA3, TWIST1, PCGF3, PATJ, CCDC86, KIF27, SLC4A8, LYPD8, GDE1, CC2D1A, ISCA1, LOC100132977, CITED2, SORCS1, HBQ1, SLC9A1, LINC00896, BCORL1, ANKRD20A12P, BRD4, PLA2G1B, EPB41,
KCNIP1, TBC1D3F, MRAP, NFE2L1, ADGRG6, PDGFRL, DLL3, CNMD, POU3F1, RNF170, HSBP1L1, OBSCN, C3orf52, RTN4IP1, USF2, SLC13A1, UBE4A, NDUFC1, MMAA, PCDH11Y, ATP5MG, ZNF713, GPR139, TBX15, LOC100129361,
UBAP2, KCNK3, OTUB2, COL9A3, TC2N, PLCL2, ZNF641, ING2, NMUR1, ADAMTSL2, FKBP5, WNT3, FOXP2, CLCN7, NCOR1P1, TES, CHCHD10, PSMA3-AS1, PI16, AKAP10, SERPINB10, CCDC198, ULK2, PBX2, DNAJC17,
PID1, TRIM74, ZNF326, EGFL7, PTPN11, IER5L, CXXC4, PRPS1, MVK, GMNC, LOC388692, ANKRD13A, SAMD3, TLCD2, AKAP5, SLC38A10, PF4, SCN11A, PTP4A3, SHISA2, SCLT1, PDK2, N4BP2L1, VAV3, LINC01102,
PDCD4-AS1, SYNE3, GTF2H1, DNAAF11, ZCCHC2, MAP3K19, ATP11A, ARHGEF28, ANKRD20A13P, OR4K1, NDUFAF2, APLF, ATP2B4, LDB2, CD69, PLCB2, TBC1D20, RPS6KB2, CFAP161, RGPD8, PLD6, LOC493754, MYCT1, TOMM40, CRCP,
TYRO3, KRABD2, YIPF7, PPP1R12B, ANAPC15, SEPTIN6, ST8SIA1, FAT1, CHKB, GALNT13, IKZF1, SECTM1, SLC25A19, GPD1L, LINC01590, SERF1B, PLD3, DNAJC11, MATN3, CD52, PEAK1, STT3B, SIK1, GKN1, PTER,
KIF26A, SLC35G1, HOGA1, ISOC1, MPC1, IL20RB, TCHP, EIF5A, ADAM8, GRB14, MICALL1, PLEKHA1, SORCS3, UCP3, MFHAS1, CES2, DCAF12L2, MET, TUBB1, GPATCH4, ABTB1, C4BPB, CDH7, UBE3D, LEUTX,
ARID5B, PNMA6A, NDUFB4, SGTA, LMO1, STAC, KCNH2, OBSCN-AS1, AKAP1, ZNF512B, MTMR14, ZDHHC18, COPS7A, SLC6A4, MANBA, PXDNL, SERF1A, IGHMBP2, KRT24, GPR4, CDK3, GTF2F1, MAP1S, ENHO, RASA4CP,
CCM2L, TM2D1, TYMP, ABI3, ANKRD20A5P, VIPR2, IRF5, MIA2, EFNB2, FABP12, CLEC14A, TRPV3, NAA25, LOC100132261, GFPT2, IMP4, USP13, SLC29A3, ZNF347, RALBP1, RANBP3, GPATCH11, RAB5C, SCYL1, RNF152,
CD200, THAP6, FRS2, YKT6, LRRC66, MINDY2, CEACAM19, LSG1, ARL4A, MAX, NFXL1, FRZB, CRYBG1, PIN1P1, TTLL12, LOC285074, PSMG4, ZDHHC9, USP6NL, CLN8, IFNLR1, SYNJ2BP, RGS19, NUDT4, DND1P2,
PARP10, LEKR1, TMEM255A, CAPN6, TSR2, CNTNAP3, APOO, ZFP3, LIMD2, HNRNPUL2, GATA6, C1orf220, ZNF366, AP1S3, SLITRK4, IMPDH1, FGF18, HS6ST2, XIRP2, PRSS27, C17orf107, PPM1L, SNTN, CAPN1, OR5H1,
MDFI, NTAN1, TFEB, CADM4, DCBLD1, PMAIP1, THSD4, PIGP, MRPL48, TSC22D3, UBE2O, NXPE1, GUCY2D, ZC3H7B, NOC2L, SLCO4C1, C12orf75, C5orf24, SEPHS2
